# MAST3 (microtubule associated serine/threonine kinase 3)

Organism: Homo sapiens
Source: KEA3, PhosphoSitePlus 2021 library
Content: substrates from PhosphoSitePlus

Substrates (1):
- ARPP19 (cAMP regulated phosphoprotein 19)
